beta-D-galactose catabolic process via UDP-galactose, Leloir pathway
Sus scrofa, Gene Ontology annotations

The chemical reactions and pathways resulting in the breakdown of beta-D-galactose, via the intermediate UDP-galactose.

Identifier: GO:0033499
Synonyms: galactose breakdown via UDP-galactose; galactose catabolism via UDP-galactose; galactose degradation via UDP-galactose; Leloir Pathway
Parent terms: is a galactose catabolic process; is a organophosphate metabolic process; is a carbohydrate derivative metabolic process
Aspect: biological process
Evidence codes: IBA biological aspect of ancestor; IEA electronic annotation

Genes annotated directly (4):
- A0A286ZJJ9: involved in, IBA
- GALT (galactose-1-phosphate uridylyltransferase): involved in, IBA
- GALM (galactose mutarotase): involved in, IBA
- GALK1 (galactokinase 1): involved in, IEA
